# AAGUGAC

Organism: Gallus gallus
Source: miEAA, miRBase Seed family mature

microRNAs (1):
gga-miR-1627-5p
